Organism: Homo sapiens
Source: Harmonizome dataset GeneRIF Biological Term Annotations
Set type: biological term
Association: gene-biological term associations from literature-supported statements describing functions of genes
Measurement: association by literature curation

Genes (55):
- GRM5 (glutamate metabotropic receptor 5)
- NPC1 (NPC intracellular cholesterol transporter 1)
- IL1B (interleukin 1 beta)
- CD81 (CD81 molecule)
- ITGA6 (integrin subunit alpha 6)
- CCL5 (C-C motif chemokine ligand 5)
- CD38 (CD38 molecule)
- ITGB3 (integrin subunit beta 3)
- MMP2 (matrix metallopeptidase 2)
- LGALS1 (galectin 1)
- MAPT (microtubule associated protein tau)
- EPHA4 (EPH receptor A4)
- LRRC15 (leucine rich repeat containing 15)
- HMOX1 (heme oxygenase 1)
- CXCL12 (C-X-C motif chemokine ligand 12)
- PTGS2 (prostaglandin-endoperoxide synthase 2)
- APP (amyloid beta precursor protein)
- TNFRSF1B (TNF receptor superfamily member 1B)
- SLC1A2 (solute carrier family 1 member 2)
- SLC16A7 (solute carrier family 16 member 7)
- PLD1 (phospholipase D1)
- SELENOS (selenoprotein S)
- FOXM1 (forkhead box M1)
- AQP4 (aquaporin 4)
- PLD2 (phospholipase D2)
- PAFAH1B1 (platelet activating factor acetylhydrolase 1b regulatory subunit 1)
- CCL2 (C-C motif chemokine ligand 2)
- GFAP (glial fibrillary acidic protein)
- CASP3 (caspase 3)
- MLC1 (modulator of VRAC current 1)
- PPARGC1A (PPARG coactivator 1 alpha)
- PLAU (plasminogen activator, urokinase)
- QKI (QKI, KH domain containing RNA binding)
- TIMP1 (TIMP metallopeptidase inhibitor 1)
- PEA15 (proliferation and apoptosis adaptor protein 15)
- ADM (adrenomedullin)
- HTRA1 (HtrA serine peptidase 1)
- PDGFB (platelet derived growth factor subunit B)
- SLC1A3 (solute carrier family 1 member 3)
- MTDH (metadherin)
- GATA4 (GATA binding protein 4)
- TGM2 (transglutaminase 2)
- TGFBI (transforming growth factor beta induced)
- PTPN1 (protein tyrosine phosphatase non-receptor type 1)
- HEPACAM (hepatic and glial cell adhesion molecule)
- ALDH1A2 (aldehyde dehydrogenase 1 family member A2)
- APOE (apolipoprotein E)
- ITGB4 (integrin subunit beta 4)
- MGMT (O-6-methylguanine-DNA methyltransferase)
- MAPK1 (mitogen-activated protein kinase 1)
- IGF1 (insulin like growth factor 1)
- CAV1 (caveolin 1)
- LIF (LIF interleukin 6 family cytokine)
- MAPK3 (mitogen-activated protein kinase 3)
- IL6ST (interleukin 6 cytokine family signal transducer)

Set: astrocyte
A star-shaped cell, especially a neuroglial cell of nervous tissue. (BRENDA Tissue and Enzyme Source Ontology, BTO_0000099)
